Organism: Escherichia coli K-12 MG1655
Source: iModulonDB, dataset precise1k
Method: independent component analysis of an RNA expression compendium
Expression variance explained: 0.44%

Member genes:
- thrA (b0002): fused aspartate kinase/homoserine dehydrogenase 1 [Amino acid transport and metabolism]
- fimA (b4314): type 1 fimbriae major subunit [Cell motility]
- fimI (b4315): putative fimbrial protein FimI [Cell motility]
- fimC (b4316): type 1 fimbriae periplasmic chaperone [Cell motility]
- fimD (b4317): type I fimbriae usher protein [Cell motility]
- fimF (b4318): type 1 fimbriae minor subunit FimF [Cell motility]
- fimG (b4319): type 1 fimbriae minor subunit FimG [Cell motility]
- fimH (b4320): type 1 fimbriae D-mannose specific adhesin [Cell motility]

iModulon: Fimbriae iModulon
Regulator: QseB and IHF and Lrp and H-NS
Function: Type 1 (mannose-sensitive) pili/fimbriae biosynthesis and secretion
Category: Uncharacterized
Overlap with the known regulon: precision 88%, recall 100%
